Organism: Mus musculus
Source: miEAA, NPInter mature

microRNAs (5):
mmu-miR-1928 mmu-miR-221-3p mmu-miR-222-3p mmu-miR-6240 mmu-miR-92a-2-5p

microRNA set: Midn
